Transcription factor: ZNF880 (zinc finger protein 880)
Species: Homo sapiens
Database: ChEA3 tissue library, retina
Content: genes co-expressed with the factor in samples of this tissue

Co-expressed genes (300):
ANKRD12, TTBK2, WNK3, ZNF91, ZNF136, ZNF418, DENND4A, GPM6B, CFAP47, ZNF780B, CADM2, RALGAPA1, CCSAP, BRWD1, DYRK1A, YPEL2, PNMA8A, KIF21A, ZNF540, CLCN4, TIAM1, CAMSAP1, TMX4, SV2B, GPRASP1,
FAM171B, SYP, LRRC49, RNF170, WDR7, ZNF772, ZNF844, EPB41L5, ZNF432, SYT9, SLC4A10, CPE, USH2A, IGSF11, KIFAP3, NAP1L3, MTMR7, AGTPBP1, DOK6, RIMS2, BBS9, FMN1, SCAPER, CHD9, CNTN4,
TTC3P1, UNC13B, CACNA1F, CNKSR2, ZNF14, PPM1B, ZNF544, WDR17, MAP3K1, ZNF536, WDR47, CEP192, CHD6, CEP112, HMGCLL1, OXR1, SSX2IP, BRD10, ZNF577, TMEM215, ACSL6, RASSF2, SLC9A6, CCDC146, RBM11,
CTNNA2, MINAR1, DLG4, THSD7B, HOOK1, SFMBT2, UBL3, AIPL1, FAM169A, DENND5B, ZNF791, NAPSB, ANO2, ZNF543, PCDH15, LNP1, CPEB3, TRPV1, LHFPL3, DOC2B, FSBP, KRT222, MYNN, TMEM196, ZNF782,
DISC1, FGD4, RORA, TMEM220, NAP1L2, DNAAF11, WDR20, ZC3H6, ITSN1, ZNF709, GUCY2D, ARHGEF9, LYST, CRX, TMCC1, ABCA4, PHLPP2, DOP1A, GPR37, RIMS1, GUCA1B, MAP7, ZNF564, PLCXD2, PPM1E,
PDE6B, ESRRG, SYNPR, ELOVL4, PCMTD2, AQP4, DGKE, RBP3, TRAPPC8, DMD, PRPH2, DNM3, MOAP1, FRMPD1, ABHD17B, RAD54B, PLCH2, GABRA1, ABCD2, TIGD4, HECTD1, MAP2, RPGRIP1, RAB39B, ARL13B,
SERINC1, KCNA5, PTPRT, UNC119, STPG2, SYDE2, AF165138.7, PPP2R2B, LRRC8B, CDS2, GAD1, TJP2, KLHL8, PROM1, PLEKHM3, TMED4, GPR160, ATF7IP2, ANKRD46, CRY2, MTUS1, TADA2A, TRPC1, ATP8A2, CDH12,
BBS7, PARGP1, ABCG1, TUB, SLC1A2, ACBD5, GNB1, SIPA1L2, GABRB3, NETO1, LRRC39, CADM1, NTRK2, SPP1, NFATC3, RP4-791K14.2, TMEM237, XIAP, ZNF569, PDE6A, LRIT1, GLUL, RS1, RP11-849F2.7, ZNF181,
SCAF8, CATSPERT, ADCY1, SERF1B, EXOC6, PRELID2, URI1, TLCD5, IMPG2, UBR3, GAD2, EML5, PAIP2B, ELMOD1, BACH1, ZPBP, C1QTNF3, TAFA5, VWA8, IMPG1, TF, SPON1, SERPINI1, WBP2NL, GNAT2,
NRL, CCDC177, CTD-2245F17.3, RP1, RBSN, NKIRAS1, MYO3A, TULP4, ARHGAP12, CPLX4, RSBN1L, KAT2B, NKAPL, FSTL5, OLFM3, ELSPBP1, SERINC4, CD47, PLA2G12B, CCDC7, C18orf32, FBXL5, CACNB2, FBXL17, SYT1,
PIWIL4, FAM149A, RGS9, GUCY2F, MC4R, TMEM232, ACOX1, CA2, KCNV2, PPP1R16B, EML6, FRMPD2, ZNF253, NRIP1, RPS6KA6, SLC4A7, CDKL2, KRABD2, GAS7, HIPK1, PRKACB, ICA1L, EGF, CNGA1, SOWAHA,
DNAJC6, SETD3, SNRK, TNRC6C, ZFAND4, AC004076.9, LIFR, TRIM36, TSPAN3, RHPN2, ZFP14, DPY19L1P1, USH1C, KIF3A, CNNM4, PRSS35, SLC12A5, LRRC37A15P, RABEP1, LMTK2, ZNF254, AL356053.1, HPCAL4, HLF, AC025335.1
